Curated Gene Ontology annotations of one organism
Evidence codes: ISS sequence or structural similarity

plasma membrane (cellular component, GO:0005886)
- CHRNA1 (Acetylcholine receptor subunit alpha): located in, ISS

postsynaptic membrane (cellular component, GO:0045211)
- CHRNA1: located in, ISS

Organism: Natrix tessellata
